# interleukin-9 receptor complex

Organism: Homo sapiens
Source: Enrichr library Jensen COMPARTMENTS
Set type: proteins located in a subcellular compartment
Resource: http://compartments.jensenlab.org/

Genes (25):
- BANF1 (barrier to autointegration nuclear assembly factor 1)
- CCKAR (cholecystokinin A receptor)
- CCL2 (C-C motif chemokine ligand 2)
- CCL20 (C-C motif chemokine ligand 20)
- CCL3 (C-C motif chemokine ligand 3)
- CLCA1 (chloride channel accessory 1)
- DDX11 (DEAD/H-box helicase 11)
- EGR1 (early growth response 1)
- FGF7 (fibroblast growth factor 7)
- IL15 (interleukin 15)
- IL2 (interleukin 2)
- IL2RG (interleukin 2 receptor subunit gamma)
- IL4 (interleukin 4)
- IL7 (interleukin 7)
- IL9 (interleukin 9)
- IL9R (interleukin 9 receptor)
- IRS2 (insulin receptor substrate 2)
- JAK1 (Janus kinase 1)
- JAK3 (Janus kinase 3)
- KRT7 (keratin 7)
- MARCKSL1 (MARCKS like 1)
- MUC2 (mucin 2, oligomeric mucus/gel-forming)
- STAT5A (signal transducer and activator of transcription 5A)
- STAT5B (signal transducer and activator of transcription 5B)
- VAMP7 (vesicle associated membrane protein 7)
